# positive regulation of protein homooligomerization

Organism: Sus scrofa
Source: Gene Ontology annotations
Aspect: biological process
Evidence codes: IEA electronic annotation

Any process that activates or increases the frequency, rate or extent of protein homooligomerization.

Genes annotated directly (1):
- ABCA3 (ATP binding cassette subfamily A member 3): involved in, IEA

Identifier: GO:0032464
Synonyms: up regulation of protein homooligomerization; up-regulation of protein homooligomerization; upregulation of protein homooligomerization
Parent terms: is a positive regulation of protein oligomerization; is a regulation of protein homooligomerization
Regulates: positively regulates protein homooligomerization
